Organism: Homo sapiens
Source: miEAA, miRBase Chromosomes precursor

microRNAs (143):
hsa-let-7e, hsa-mir-10394, hsa-mir-10395, hsa-mir-1181, hsa-mir-1199, hsa-mir-1227, hsa-mir-1238, hsa-mir-125a, hsa-mir-1270, hsa-mir-1283-1, hsa-mir-1283-2, hsa-mir-1302-11, hsa-mir-1323, hsa-mir-1470, hsa-mir-150, hsa-mir-181c, hsa-mir-181d, hsa-mir-1909, hsa-mir-199a-1, hsa-mir-23a, hsa-mir-24-2, hsa-mir-27a, hsa-mir-3187, hsa-mir-3188, hsa-mir-3189,
hsa-mir-3190, hsa-mir-3191, hsa-mir-320e, hsa-mir-330, hsa-mir-371a, hsa-mir-371b, hsa-mir-372, hsa-mir-373, hsa-mir-3940, hsa-mir-4321, hsa-mir-4322, hsa-mir-4323, hsa-mir-4324, hsa-mir-4530, hsa-mir-4531, hsa-mir-4745, hsa-mir-4746, hsa-mir-4747, hsa-mir-4748, hsa-mir-4749, hsa-mir-4750, hsa-mir-4751, hsa-mir-4752, hsa-mir-4754, hsa-mir-498,
hsa-mir-4999, hsa-mir-5088, hsa-mir-512-1, hsa-mir-512-2, hsa-mir-515-1, hsa-mir-515-2, hsa-mir-516a-1, hsa-mir-516a-2, hsa-mir-516b-1, hsa-mir-516b-2, hsa-mir-517a, hsa-mir-517b, hsa-mir-517c, hsa-mir-518a-1, hsa-mir-518a-2, hsa-mir-518b, hsa-mir-518c, hsa-mir-518d, hsa-mir-518e, hsa-mir-518f, hsa-mir-5196, hsa-mir-519a-1, hsa-mir-519a-2, hsa-mir-519b, hsa-mir-519c,
hsa-mir-519d, hsa-mir-519e, hsa-mir-520a, hsa-mir-520b, hsa-mir-520c, hsa-mir-520d, hsa-mir-520e, hsa-mir-520f, hsa-mir-520g, hsa-mir-520h, hsa-mir-521-1, hsa-mir-521-2, hsa-mir-522, hsa-mir-523, hsa-mir-524, hsa-mir-525, hsa-mir-526a-1, hsa-mir-526a-2, hsa-mir-526b, hsa-mir-527, hsa-mir-5589, hsa-mir-5684, hsa-mir-5695, hsa-mir-6088, hsa-mir-637,
hsa-mir-638, hsa-mir-639, hsa-mir-640, hsa-mir-641, hsa-mir-642a, hsa-mir-642b, hsa-mir-643, hsa-mir-6515, hsa-mir-6719, hsa-mir-6789, hsa-mir-6790, hsa-mir-6791, hsa-mir-6792, hsa-mir-6793, hsa-mir-6794, hsa-mir-6795, hsa-mir-6796, hsa-mir-6797, hsa-mir-6798, hsa-mir-6799, hsa-mir-6800, hsa-mir-6801, hsa-mir-6802, hsa-mir-6803, hsa-mir-6804,
hsa-mir-6805, hsa-mir-6806, hsa-mir-6807, hsa-mir-6885, hsa-mir-6886, hsa-mir-6887, hsa-mir-7-3, hsa-mir-7108, hsa-mir-769, hsa-mir-7850, hsa-mir-7974, hsa-mir-7975, hsa-mir-8061, hsa-mir-8074, hsa-mir-8077, hsa-mir-8085, hsa-mir-935, hsa-mir-99b

microRNA set: Chromosome 19
